Organism: Sus scrofa
Source: Gene Ontology annotations
Aspect: biological process
Evidence codes: IBA biological aspect of ancestor; IDA direct assay; IEA electronic annotation; ISS sequence or structural similarity

Genes annotated directly (5):
- ADIPOQ (adiponectin, C1Q and collagen domain containing): involved in, IBA; IEA
- ENPP1 (ectonucleotide pyrophosphatase/phosphodiesterase 1): involved in, IBA; IEA
- FOXO1 (forkhead box O1): involved in, IDA PMID:18293098
- TGFB1 (transforming growth factor beta 1): involved in, ISS; IEA
- WWTR1 (WW domain containing transcription regulator 1): involved in, IBA; IEA

Genes annotated directly: involved in, IEA (16):
BMP2 CCDC85B CCN4 E2F1 FERMT2 GPER1 GPS2 LRP3 PTGR3 SIRT2 TRIB2 TRIO WNT10B WNT5A YAP1 ZFPM2

Further genes annotated to more specific terms (3):
- APPBP2 (amyloid beta precursor protein binding protein 2)
- FLCN (folliculin)
- SLC7A10 (solute carrier family 7 member 10)

GO term: negative regulation of fat cell differentiation
Any process that stops, prevents, or reduces the frequency, rate or extent of adipocyte differentiation.
Identifier: GO:0045599
Synonyms: down regulation of fat cell differentiation; down-regulation of fat cell differentiation; downregulation of fat cell differentiation; negative regulation of adipocyte cell differentiation; negative regulation of adipocyte differentiation
Parent terms: is a negative regulation of cell differentiation; is a regulation of fat cell differentiation
Regulates: negatively regulates fat cell differentiation
Child terms with annotated genes: negative regulation of beige fat cell differentiation (1); negative regulation of brown fat cell differentiation (2)
